Brain expression cluster 44: Non-specific - Mixed function
Homo sapiens, Human Protein Atlas

Genes (394):
ABCA7, ABHD11, ABHD3, AC007325.4, AC011043.1, ACO1, ACP2, ACSF2, ADAMTS9, ADPGK, AFG3L2, AGT, AHCYL1, ALDH18A1, ALG3, ALPK3, AMELX, APEH, ARHGEF19, ARHGEF40, ARSL, ART5, ASL, ASMTL, ASS1,
ATP11C, ATP1B3, ATP6V1G1, AVEN, BAG3, BBS4, BCAR3, BCL6-AS1, BNIP2, BOC, C11orf96, C1orf226, C1orf54, C5orf63, C8orf33, C9orf50, CASS4, CCDC148, CD59, CD7, CD83, CDC42EP4, CEBPG, CH25H, CHPF,
CHST14, CHST4, CMTM4, COL21A1, COMTD1, COQ8B, COX17, CPSF4, CRISP2, CSDC2, CSF3, CSRNP1, CTF1, CTNNB1, CYP11A1, CYSRT1, CYSTM1, DCAKD, DDX23, DDX42, DEPP1, DHRS4L2, DLG5, DOK1, DXO,
EFEMP2, EIF4EBP2, EIF4G2, ELP1, ENSG00000206549, ENSG00000254706, ENSG00000267740, ENSG00000284969, ENSG00000285245, ENSG00000288053, ENTREP1, EPS8L2, ERG28, ERGIC1, ERP29, ETV6, EVA1B, EVC, FABP6, FADD, FAH, FAM167A, FAM181B, FAM89A, FASTKD5,
FAT1, FGFR1, FPGS, FRMD3, FRMPD3, FSHR, FUOM, FXN, FZD1, FZD6, G6PC3, GADD45B, GAS6, GASK1A, GATAD2A, GATD1, GBE1, GBGT1, GCNT2, GDPD4, GFAP, GLI2, GLIS2, GMPR, GOLGA2,
GPHRA, GPRC5D, GPX3, GRHL3, GXYLT1, GYG2, H2AC4, H2BC3, H3C3, HDDC2, HERC3, HES1, HEXIM1, HIBADH, HIF1A, HILPDA, HIPK1, HSBP1L1, HSPD1, IGFLR1, IL13RA1, IL17RC, IL1B, IL7, IMPG2,
IPMK, IRAK1, IRX3, IRX5, ITPKC, ITPR2, JAG1, JHY, JUNB, KCNJ5, KCTD10, KCTD12, KLHDC8A, KLHL30, KLK13, KRT8, LARP7, LGR4, LHCGR, LIMK2, LIPG, LMF2, LRP1, LRP10, LRRC55,
LRWD1, LYPLA1, MAP3K20, MAP3K6, MAPK7, MAPKAPK2, MAPKAPK3, MARCHF3, MCL1, MGST2, MIB1, MIDN, MKLN1, MMRN1, MRPL12, MRRF, MSN, MSRB3, MTFP1, MTG1, MTMR8, MTSS2, MUC1, MXRA7, MYL3,
MYL6, NAA11, NAAA, NARS2, NAV2, NEBL, NEK1, NFATC4, NFE2L1, NHLH2, NHSL1, NIBAN2, NINJ1, NINL, NIT1, NME4, NOD2, NRBP1, NT5E, NUPR1, OFD1, OGDH, OGFRL1, OR51I1, OR52B6,
OR52D1, OR52H1, ORMDL2, OS9, OSMR, OXA1L, PAQR7, PARP10, PBXIP1, PCDHGA12, PCDHGA2, PCDHGA3, PCDHGB5, PCDHGC4, PCK2, PDGFD, PDLIM3, PGF, PGPEP1, PHKG1, PHYHD1, PIM1, PKN1, PLCB3, PLCD3,
PLD2, PLEC, PLEKHH3, PLK3, PLSCR2, PLSCR3, PNKP, PNP, PNPLA3, POFUT1, POFUT2, POLR2J, POLR3E, POLR3H, PRCP, PRDM5, PRDX5, PRKD3, PRKX, PRPS1, PRR5, PYM1, RAB13, RAB27A, RAB39A,
RAB3GAP2, RANBP6, RAPGEF1, RASSF8, RHOC, RHPN2, RIMKLB, RIT1, RNFT1, RPLP0, S100A16, SACK1G, SCARA3, SEC61A1, SELENON, SEPHS1, SEPTIN9, SERPINA5, SERTAD1, SFXN4, SGSH, SIAE, SIX2, SIX5, SLC14A1,
SLC19A2, SLC22A4, SLC25A38, SLC29A2, SLC31A1, SLC35G1, SLC39A1, SLC39A7, SLC40A1, SLC44A3, SLC50A1, SLC6A16, SLC9A8, SMTNL1, SNX33, SOCS2, SOCS4, SORBS3, SOWAHC, SPAG1, SPARC, SPR, SRL, SRPX, SSX2B,
ST8SIA1, STAC, STAT3, STC1, STK40, STON1, SVIL, TAF10, TAGLN2, TBC1D14, TBC1D2B, TEAD3, TEX261, TFDP1, TFE3, THBS1, TLE3, TMED3, TMEM115, TMEM117, TMEM129, TMEM132E, TMEM150A, TMEM214, TMT1A,
TMX1, TNFSF11, TNS3, TP53, TPGS2, TPH1, TREX1, TRIP10, TSC22D3, TUBB, TUBB4B, TXLNA, TXNDC5, UBAC2, UBAP1, UBE2L6, UBQLN3, UBQLNL, UMAD1, UNG, URB1, USP53, USP8, UST, VAMP5,
VAT1L, VEPH1, VWA5B1, WBP1L, WDR26, WDR55, WEE1, WNT11, WNT9A, WWC1, XKR8, YES1, YIPF2, ZEB1, ZFP36L2, ZHX3, ZNF219, ZNF69, ZNF808
